Organism: Candida albicans SC5314
Source: Gene Ontology annotations
Aspect: biological process
Evidence codes: IBA biological aspect of ancestor

Genes annotated directly (2):
- CAALFM_C602150CA (uncharacterized protein): involved in, IBA
- MRS2 (Mrs2p): involved in, IBA

Further genes annotated to more specific terms (1):
CAALFM_C400820WA

GO term: mitochondrial magnesium ion transmembrane transport
The process in which a magnesium ion (Mg2+) is transported across a mitochondrial membrane, into or out of the mitochondrion.
Identifier: GO:0045016
Parent terms: is a magnesium ion transmembrane transport
Child terms with annotated genes: magnesium ion export from mitochondrion (1)
